lipid transport
Candida tropicalis MYA-3404, Gene Ontology annotations

The directed movement of lipids into, out of or within a cell, or between cells, by means of some agent such as a transporter or pore. Lipids are compounds soluble in an organic solvent but not, or sparingly, in an aqueous solvent.

Identifier: GO:0006869
Parent terms: is a transport; part of lipid localization
Child terms with annotated genes: fatty acid transport (1); phospholipid transport (9); lipid translocation (6); glycolipid transport (1); lipid import into cell (1)
Aspect: biological process
Evidence codes: IEA electronic annotation

Genes annotated directly (1):
- CTRG_00392 (glycolipid translocation protein): acts upstream of or within, IEA

Further genes annotated to more specific terms (12):
CTRG_00286, CTRG_00430, CTRG_00431, CTRG_00456, CTRG_02336, CTRG_02606, CTRG_04696, CTRG_05269, CTRG_05626, FAA4, HET1, RTA2
